Organism: Homo sapiens
Source: Enrichr library Cancer Cell Line Encyclopedia
Set type: genes highly expressed in a cancer cell line relative to other lines
Resource: https://portals.broadinstitute.org/ccle/home

Genes (113):
- NAA11 (N-alpha-acetyltransferase 11, NatA catalytic subunit)
- GET3 (guided entry of tail-anchored proteins factor 3, ATPase)
- LINC00226 (long independently transcribed non-coding RNA 226)
- PCDH10 (protocadherin 10)
- DCLK2 (doublecortin like kinase 2)
- CSMD3 (CUB and Sushi multiple domains 3)
- ETV2 (ETS variant transcription factor 2)
- LOC100506480
- SSX1 (SSX family member 1)
- C19orf53 (chromosome 19 open reading frame 53)
- LBP (lipopolysaccharide binding protein)
- CLEC3B (C-type lectin domain family 3 member B)
- PPP4R3C (protein phosphatase 4 regulatory subunit 3C)
- ZNF442 (zinc finger protein 442)
- MEP1B (meprin A subunit beta)
- LOC100506272
- WDR83 (WD repeat domain 83)
- LOC647107
- GGT5 (gamma-glutamyltransferase 5)
- SCN2A (sodium voltage-gated channel alpha subunit 2)
- CFH (complement factor H)
- LOC283547
- PDE1A (phosphodiesterase 1A)
- SLITRK1 (SLIT and NTRK like family member 1)
- DPM1 (dolichyl-phosphate mannosyltransferase subunit 1, catalytic)
- RNF17 (ring finger protein 17)
- GADD45GIP1 (GADD45G interacting protein 1)
- ERBB4 (erb-b2 receptor tyrosine kinase 4)
- CAMK2N2 (calcium/calmodulin dependent protein kinase II inhibitor 2)
- FABP3 (fatty acid binding protein 3)
- CCDC102B (coiled-coil domain containing 102B)
- LOC285501
- MYOM3 (myomesin 3)
- PCYT1B (phosphate cytidylyltransferase 1B, choline)
- CFHR2 (complement factor H related 2)
- H1-5 (H1.5 linker histone, cluster member)
- TEX36 (testis expressed 36)
- ESRG (embryonic stem cell related)
- PAMR1 (peptidase domain containing associated with muscle regeneration 1)
- COX7B2 (cytochrome c oxidase subunit 7B2)
- ULBP1 (UL16 binding protein 1)
- ZNF625 (zinc finger protein 625)
- ANKRD35 (ankyrin repeat domain 35)
- SLC35H1 (solute carrier family 35 member H1)
- ALX1 (ALX homeobox 1)
- CH25H (cholesterol 25-hydroxylase)
- EPHA3 (EPH receptor A3)
- LOC100505718
- DYNC1H1 (dynein cytoplasmic 1 heavy chain 1)
- AJAP1 (adherens junctions associated protein 1)
- FITM2 (fat storage inducing transmembrane protein 2)
- KCNB1 (potassium voltage-gated channel subfamily B member 1)
- CARD18 (caspase recruitment domain family member 18)
- C1orf94 (chromosome 1 open reading frame 94)
- GABRB1 (gamma-aminobutyric acid type A receptor subunit beta1)
- FOXR2 (forkhead box R2)
- ZNF677 (zinc finger protein 677)
- WFDC21P (WAP four-disulfide core domain 21, pseudogene)
- SS18 (SS18 subunit of BAF chromatin remodeling complex)
- LDB2 (LIM domain binding 2)
- ZNF283 (zinc finger protein 283)
- HOXD4 (homeobox D4)
- ZNF829 (zinc finger protein 829)
- RPL10L (ribosomal protein L10 like)
- MIR99AHG (mir-99a-let-7c cluster host gene)
- F2RL2 (coagulation factor II thrombin receptor like 2)
- SLC25A21 (solute carrier family 25 member 21)
- DUSP19 (dual specificity phosphatase 19)
- CSNK1G3 (casein kinase 1 gamma 3)
- ASAP3 (ArfGAP with SH3 domain, ankyrin repeat and PH domain 3)
- FGF5 (fibroblast growth factor 5)
- FBXW9 (F-box and WD repeat domain containing 9)
- RASSF9 (Ras association domain family member 9)
- TNPO2 (transportin 2)
- ZNF208 (zinc finger protein 208)
- ZNF81 (zinc finger protein 81)
- TP73 (tumor protein p73)
- GALNT16 (polypeptide N-acetylgalactosaminyltransferase 16)
- KHK (ketohexokinase)
- LOC400643
- LOC100506834
- DDX27 (DEAD-box helicase 27)
- SPANXA2-OT1 (SPANXA2 overlapping transcript 1)
- ROS1 (ROS proto-oncogene 1, receptor tyrosine kinase)
- MIR4500HG (MIR4500 host gene)
- LOC100507193
- C1QTNF2 (C1q and TNF related 2)
- TRIR (telomerase RNA component interacting RNase)
- WDR83OS (WD repeat domain 83 opposite strand)
- CTAG2 (cancer/testis antigen 2)
- NPFFR2 (neuropeptide FF receptor 2)
- SYCN (syncollin)
- PRR16 (proline rich 16)
- CCDC190 (coiled-coil domain containing 190)
- MYRIP (myosin VIIA and Rab interacting protein)
- LOC100652856
- GRIA1 (glutamate ionotropic receptor AMPA type subunit 1)
- TIMP4 (TIMP metallopeptidase inhibitor 4)
- STX10 (syntaxin 10)
- FBXO36 (F-box protein 36)
- SLC5A12 (solute carrier family 5 member 12)
- ZNF441 (zinc finger protein 441)
- PAGE1 (PAGE family member 1)
- KCNH1 (potassium voltage-gated channel subfamily H member 1)
- GAGE1 (G antigen 1)
- MAGEA11 (MAGE family member A11)
- MFAP4 (microfibril associated protein 4)
- LOC645188 (uncharacterized LOC645188)
- NFIX (nuclear factor I X)
- LOC284561
- SLCO1B1 (solute carrier organic anion transporter family member 1B1)
- LOC90499
- MUC15 (mucin 15, cell surface associated)

Set: 1321N1 CENTRAL NERVOUS SYSTEM
